Gene list: patched binding
Species: Homo sapiens
Database: Harmonizome dataset GO Molecular Function Annotations 2023
Description: Interacting selectively and non-covalently with the patched (ptc) protein, a receptor for hedgehog proteins. (Gene Ontology, GO_0005113)
Link: http://amigo.geneontology.org/amigo/term/GO:0005113
Set type: molecular function
Association: gene-molecular function associations from curated gene annotations
Measurement: association by literature curation

Genes (7):
CAV1, SMO, BBS1, DHH, CCNB1, SHH, IHH
